Organism: Homo sapiens
Source: DSigDB
Evidence: PubChem bioassay activity

Targets (1):
- HTR1B (5-hydroxytryptamine receptor 1B)

Compound: CHEMBL292779
